Organism: Homo sapiens
Source: ChEA3 tissue library, hematopoietic
Content: genes co-expressed with the factor in samples of this tissue

Co-expressed genes (300):
FOLH1, RP5-1173P7.1, AMELX, CPNE4, KLK4, TSPAN1, FOXA1, STEAP1, KLK3, CLDN8, RP11-386M24.5, PCDHA13, RP1-27C22.1, STEAP2, RP11-22B10.3, RP11-64K7.1, RPL7P16, KLK2, DNAH5, DNAH8, STX19, NPNT, USP9YP6, RP11-1J11.1, NDUFB10P2,
RP11-726G23.12, EHF, MTCO1P28, SPINK7, PCDHB12, RP11-689E3.2, RP11-512G4.1, LIFR, SLC4A4, UBE2FP2, RPS15AP34, ZNF519P2, CAMK2N1, ST6GALNAC5, CWH43, ARFGEF3, OR11J5P, PCDHGB1, PCDHA7, GABRB2, AIG1P1, OR11H3P, RP11-810K23.9, GS1-304P7.2, PCDHA3,
RP11-810K23.7, TRPM8, DMXL1, SLC45A2, DPP4, SLC2A12, RP11-294C11.11, PCDHA6, LDHAL6EP, KCNG3, TTC6, TGFB2, AMACR, RP11-744O11.2, AIDA, NCSTNP1, UACA, UGT1A3, MARK2P15, CDC50B, NF1P7, SIX6, VDAC2P1, AGKP1, OR51E1,
MYO6, OR51F1, ZNF519P3, NF1P1, PPFIA2, PABPC1L2B, PATE3, TAS2R6P, OR51A8P, OR52R1, GS1-304P7.1, CTC-830E23.1, PMEPA1, POTEJ, PRELID3BP8, MTND1P23, SLC9A2, ELOVL2, RP11-400K9.2, AC002366.3, TMEFF2, IBSP, RFPL4AP6, DUTP3, MAOA,
GJB1, OR51C1, RNF148, GJA6P, PCDHA1, OR51G1, MTAPP2, PIGFP3, GOLM1, MAL2, RP11-185N2.1, GFPT1, RP11-311B14.1, MTND5P5, MEPE, USP9YP25, PRSS48, VN1R31P, DMP1, PCDHB5, PLET1, KLK12, TSPAN8, RAB6C, COBLL1,
PDLIM5, OR9N1P, KLHL1, SLC25A6P5, PCDHB18P, AC018892.3, FAR2P2, POTEG, PURA, EEF1B2P8, SLC38A11, SI, RP5-905H7.6, GOLGA4, RP11-1325J9.1, RP4-730D4.1, CDS1, SLC25A15P4, NAALADL2, ACP3, MUC13, ESRP1, SSTR1, RP5-1166A24.1, RP11-132A1.6,
RAP1BP1, IL20RA, RP11-573M3.4, MIA3, DEFB132, CAMSAP2, RP11-747E23.1, PCDH11X, STXBP5L, RNF133, MYL1, CDY19P, MICOS10P4, PIP, OR51F2, DNASE2B, KCTD3, RANBP3L, PLA2G2A, RP11-810K23.10, MYBPC1, RP11-712B9.5, DKK4, COL10A1, CNTN3,
PLPPR1, MB, CXADRP3, RP11-142C4.4, ANKRD30A, LL0XNC01-220B11.1, FAM241A, TUT7, RP11-556G22.1, MTND5P16, MID2, RP5-916O11.3, CCDC110, PRSS35, POU2AF2, ACSL3, TRGJP, AC008522.1, RP11-588D3.1, ARHGEF35, RNF128, MTCO3P2, KIF21A, NXPE2P1, SMARCA1,
OR4H6P, CPE, SYT7, RP11-467J12.2, EPHA6, DSP, NECTIN3, FAT1, FAM204CP, GUCY1A2, HMGN2P46, PCDHB3, MTND1P16, SYT4, ATP8A2P1, RP11-433A19.2, LRIG3, TSPAN12, TBC1D8B, FKBP1AP2, SEMA3D, LRRIQ1, GRHL2, CCDC144BP, MTCO3P39,
AC073109.2, SLC26A4, RP3-521E19.3, KIAA1217, CTB-95D12.1, SIX1, NF1P2, TRIM36, GCC2, SLCO1C1, POTEB, DEFB109B, AC106883.1, NEFH, RPS26P5, SNX3P1X, RP11-382A18.3, AZGP1, UGDH, RP11-338O1.3, UTRN, MTCO1P55, SPARCL1, RASSF10, RP13-210D15.9,
MAPK4, GOLGB1, RP11-1023L17.1, NTNG1, ADAM32, AC003989.4, SLC30A4, RP11-325L12.5, TDRP, CFAP69, ENPP1, CDY6P, RP11-294C11.7, AFDN, MTCO1P1, KIAA1328, PCDHGB3, BLOC1S6, SLC39A6, PSMC1P13, RFX6, MXRA5, NXPE1, CARS1P2, TRGC1,
ASTN2, FSIP2, POTEF, RPS17P8, PRKAR1AP1, TACSTD2, MTND3P7, FHIP1A, OFD1P17, PCDHGA3, PDCD10, HOXA13, PTPN13, IMPG1, CTB-16J4.1, NF1P4, PHKA1, SERPINA3, KRTAP26-1, PCDHB10, CCND1, CYP4F30P, RP11-768G7.1, YIPF6, NF1P9

Transcription factor: AR (androgen receptor)
